Gene list: Longitudinal sarcoplasmic reticulum
Species: Homo sapiens
Database: Enrichr library Jensen COMPARTMENTS
Set type: proteins located in a subcellular compartment
Resource: http://compartments.jensenlab.org/

Genes (18):
- S100A1 (S100 calcium binding protein A1)
- KDSR (3-ketodihydrosphingosine reductase)
- ATP2A1 (ATPase sarcoplasmic/endoplasmic reticulum Ca2+ transporting 1)
- SCD (stearoyl-CoA desaturase)
- TRDN (triadin)
- SDF4 (stromal cell derived factor 4)
- S100B (S100 calcium binding protein B)
- GRM1 (glutamate metabotropic receptor 1)
- SLC8A1 (solute carrier family 8 member A1)
- DHRS7C (dehydrogenase/reductase 7C)
- ATP11A (ATPase phospholipid transporting 11A)
- XK (X-linked Kx blood group antigen, Kell and VPS13A binding protein)
- CD2AP (CD2 associated protein)
- TTN (titin)
- CASQ2 (calsequestrin 2)
- RYR2 (ryanodine receptor 2)
- WDTC1 (WD and tetratricopeptide repeats 1)
- RYR1 (ryanodine receptor 1)
